# ZNF692

Organism: Homo sapiens
Source: Enrichr library BioPlex 2017
Set type: proteins that physically interact with the named protein or belong to its complex
Resource: http://bioplex.hms.harvard.edu/

Genes (28):
- MGA (MAX dimerization protein MGA)
- RPS26P11 (ribosomal protein S26 pseudogene 11)
- RRP7A (ribosomal RNA processing 7 homolog A)
- HIBADH (3-hydroxyisobutyrate dehydrogenase)
- CEBPZ (CCAAT enhancer binding protein zeta)
- FBXO11 (F-box protein 11)
- SPTY2D1 (SPT2 chromatin protein domain containing 1)
- RPF2 (ribosome production factor 2 homolog)
- PWP2 (PWP2 small subunit processome component)
- RBM34 (RNA binding motif protein 34)
- DDX27 (DEAD-box helicase 27)
- KBTBD8 (kelch repeat and BTB domain containing 8)
- DDX54 (DEAD-box helicase 54)
- ARK2N (arkadia (RNF111) N-terminal like PKA signaling regulator 2N)
- RPL26L1 (ribosomal protein L26 like 1)
- DDX31 (DEAD-box helicase 31)
- TRMT1L (tRNA methyltransferase 1L)
- STAT2 (signal transducer and activator of transcription 2)
- REXO4 (RNA exonuclease 4)
- DDX24 (DEAD-box helicase 24)
- ASTE1 (asteroid structure-specific endonuclease 1)
- POLR1E (RNA polymerase I subunit E)
- POP1 (POP1 ribonuclease P/MRP subunit)
- NSD2 (nuclear receptor binding SET domain protein 2)
- RAD18 (RAD18 E3 ubiquitin protein ligase)
- GTPBP4 (GTP binding protein 4)
- IMP4 (IMP U3 small nucleolar ribonucleoprotein 4)
- NSD1 (nuclear receptor binding SET domain protein 1)
